CDP-choline pathway
Saccharomyces cerevisiae S288C, Gene Ontology annotations

The phosphatidylcholine biosynthetic process that begins with the phosphorylation of choline and ends with the combination of CDP-choline with diacylglycerol to form phosphatidylcholine.

Identifier: GO:0006657
Synonyms: Kennedy pathway; phosphatidylcholine biosynthesis from choline
Parent terms: is a phosphatidylcholine biosynthetic process
Aspect: biological process
Evidence codes: IDA direct assay; IEA electronic annotation; IMP mutant phenotype; RCA reviewed computational analysis

Genes annotated directly (3):
- CKI1 (bifunctional choline kinase/ethanolamine kinase CKI1): involved in, RCA
- CPT1 (diacylglycerol cholinephosphotransferase): involved in, IDA PMID:3029130; IMP PMID:3029130; RCA
- PCT1 (choline-phosphate cytidylyltransferase): involved in, IDA PMID:10397762; IEA; RCA
